PMC6151027-12864 2018 5080 MOESM7 ESM.xlsx-TR-RXR Activation 14 AR-DEGs-Symbol AR
Homo sapiens, Enrichr library Rummagene transcription factors

Study: PMC6151027
Set type: gene sets mined from supplementary tables of open-access papers
Resource: https://rummagene.com/

Genes (14):
ACACA NCOR1 ME1 PCK1 FGFR3 KLB PPARGC1A APOA5 PIK3R3 FASN DIO3 PDE3B KLF9 SREBF2
